# ELMO1

Organism: Homo sapiens
Source: miEAA, miRTarBase mature

microRNAs (10):
hsa-miR-6793-3p hsa-miR-27b-3p hsa-miR-4267 hsa-miR-1323 hsa-miR-1226-3p hsa-miR-548o-3p hsa-miR-6736-3p hsa-miR-122b-3p hsa-miR-27a-3p hsa-miR-21-3p
